# TBX21 (T-box transcription factor 21)

Organism: Homo sapiens
Source: ChEA3 tissue library, endocrine glands
Content: genes co-expressed with the factor in samples of this tissue

Co-expressed genes (300):
RP11-441M10.1, AC092066.6, RP11-277E18.2, KB-67B5.12, RP11-98H4.1, AC010646.3, PPP1R1AP1, RP11-286H14.4, TRIM60P17, RHOQP3, HERC2P10, HMGB3P24, AC005154.8, RP11-74M13.5, FAR1P1, XRCC6P3, CTD-2535L24.2, SKA2P1, CRB2, RAB1C, AC021106.1, LURAP1, GTF2IP9, RP1-317E23.6, RP1-136J15.5,
SLC9C2, EEF1DP2, RP11-1217F2.9, CROCCP4, RP11-136C24.3, CHST8, RP11-420K14.1, FAM187B2P, ABC13-47656900H15.1, EN2, RP11-345J4.3, HTATSF1P2, CASP12, CIMIP6, SP5, RP1-179P9.3, REC8, RP5-877J2.1, RP13-39P12.2, C10orf62, RP1-152L7.8, RP11-536C10.12, RP11-618P17.4, TAGLN2P1, FANCD2OS,
RP13-582O9.6, PPP1R26P1, PCDHB10, RP11-565P22.6, PROK1, KCNJ1, RP11-1021N1.1, KRT16P3, CCL3L1, OTX2, SLC25A14P1, CTD-2132H18.5, STRA8, RP11-726G23.12, TRIM60P13, KRT18P46, KRT18P25, OR2R1P, RP1-321E8.5, NUCKS1P1, SEPTIN10P1, ZSCAN5B, RP11-292B8.2, TPTE2P3, TLK2P1,
AC005255.5, KRT18P16, ST13P2, KRT18P65, AK4P6, APOOP5, ABCD2, TEX14, ATF4P3, JAK3, MEIOB, KRT18P55, CSNK2A3, RBM46, RP11-51L5.7, GCKR, ACY3, THAP11, KRT18P38, AC037459.4, RP11-50D9.1, SPINK2, ATP6V0A4, ZNF723, WHR1B,
CCL3, FABP5P11, PAGR1, FRG1GP, ODAPH, RTP4, RPL21P12, THAP8, AC092718.1, EZHIP, POM121L14P, CCDC121, PIK3R5, EXOC1, MXRA5Y, RP11-123C21.2, ART4, GDF7, CEP63, ST13P18, ADORA3, CLPS, RPL21P119, TMEM87B, MTND5P13,
RP11-458F8.3, HMGB1P21, ZC2HC1B, CYCSP45, SMARCAL1, NEK8, IRX5, LCNL1, CRPPA, RP11-67P15.1, SPANXN1, ZSCAN4, RP11-1396O13.2, HINT3, RP11-346D6.4, PSMC1P11, AC025750.7, RPL17P44, OGG1, AC138645.2, RPL21P10, BIK, MTND5P2, KLF17, XAGE5,
CLEC14A, GAPDHP32, OSBPL5, PSMA8, SLC18B1, RPL31P61, SUFU, NECAB1, CTNNA2, RP11-188I24.1, RPL14P1, ZNF735, NUDT18, UTF1, F8A2, CDHR2, AC007229.3, AC073900.4, PLET1, CTH, MANEAL, HCRTR1, ACVR1C, SEC11B, ENO1P1,
MARCHF8, SMURF2, AC016712.2, ABHD10, TMPRSS12, CTD-2207O23.3, KHDC3L, RP11-333E13.4, ANP32BP1, LGALS14, MAGEH1, FCRL1, CLDN18, SV2C, DAZL, TCEAL5, KLHL32, HIVEP3, LARS2, FAM193A, PKD2L2, CTD-2207O23.12, RP11-83J16.1, EFCAB7, TAF12,
BTN2A3P, GRIN3B, NDE1P2, PCDHA6, HOXB4, S100PBP, PIGY, METTL15P1, RGR, AC006116.27, GDPD5, SIM2, RPL3, SPATA3, YIPF6, CTC-326K19.6, HPSE2, DNAH12, RP11-347C12.3, FBXL14, AC127070.1, SLC22A23, RPL7AP64, RP11-543P15.1, CTD-2319I12.10,
NDST4, CARD10, BLOC1S1, MTND4P6, NOP16, RAD9A, C19orf38, MUC21, ANKRD18CP, TLE1P1, LRRC24, UPF3B, RPL34P1, SHLD2P3, ADGRD2, DENND10P1, IL18, TMEM45B, WASH7P, OR6K1P, NFATC2IP, C3AR1, RP11-365F18.3, ACOT4, FOXF1,
SLC19A4P, ZMYND10, CCL27, SNAP91, GPAT2, CTD-2554C21.1, RP11-514O12.4, SPDL1, SPATA1, SHLD2P1, CPM, FDX1P1, VN1R1, DNAJB5P1, POC1A, HS3ST4, GRIP1, CEP19, DAW1, RPS24P8, RP11-77H9.1, RHEBL1, PCDHGC4, TEX22, WAS,
TGIF2, ST8SIA1, YPEL1, COX7A2L, KCND1, CCL3L3, RP11-44M6.3, GPR21, GNPTAB, PGA5, GRB14, MGAT1, FSD2, ERVFRD-1, AC019097.7, RP3-403A15.1, DIXDC1, SCUBE2, AGPAT5, ADCY3, ZBED3, NKAIN3, FOXG1, GTF2H3, HS3ST2
